Primitive Neuroectodermal Tumors
Homo sapiens, Rat Genome Database disease ontology annotations

A group of malignant tumors of the nervous system that feature primitive cells with elements of neuronal and/or glial differentiation. Use of this term is limited by some authors to central nervous system tumors and others include neoplasms of similar origin which arise extracranially (i.e., NEUROECTODERMAL TUMORS, PRIMITIVE, PERIPHERAL). This term is also occasionally used as a synonym for MEDULLOBLASTOMA. In general, these tumors arise in the first decade of life and tend to be highly malignant. (From DeVita et al., Cancer: Principles and Practice of Oncology, 5th ed, p2059)

Identifier: DOID:9002904
Synonyms: PNET; PNETs; Primitive Neuroectodermal Tumor; Primitive Neuroepithelial Neoplasm; Primitive Neuroepithelial Neoplasms; Primitive Neuroepithelial Tumor
Parent terms: is a astroblastoma
Child terms with annotated genes: medulloblastoma (100); central nervous system embryonal tumor (3); Primitive Peripheral Neuroectodermal Tumors (99)
Evidence codes: EXP inferred from experiment

Genes annotated directly (8):
- NOTCH2 (notch receptor 2): EXP from CTD PMID:21127729
- PTCH1 (patched 1): EXP from CTD PMID:9581815
- EWSR1 (EWS RNA binding protein 1): EXP from CTD PMID:12162413
- SMO (smoothened, frizzled class receptor): EXP from CTD PMID:9581815
- PMS2 (PMS1 homolog 2, mismatch repair system component): EXP from CTD PMID:15077197
- HES1 (hes family bHLH transcription factor 1): EXP from CTD PMID:21127729
- PON1 (paraoxonase 1): EXP from CTD PMID:16002382
- HEY1 (hes related family bHLH transcription factor with YRPW motif 1): EXP from CTD PMID:21127729

Further genes annotated to more specific terms (180):
MAP2K7, HACE1, ZIC1, ESR2, H3C3, IL1B, CDK9, HIC1, L3MBTL2, BRCA2, SKP2, BIRC3, MIPEP, DNMT3A, PTPN14, KDM4B, NONO, SEMA3B, MYCL, ESR1, DNMT1, IGF2BP1, GPS2, NRAS, PHF6,
FLI1, FBXW7, PDGFRA, ISL1, CREBBP, CHD6, CIC, NTRK2, PIK3CG, RAD21, NME1, ALOX5AP, MYCN, RET, AURKA, CTCF, GPR161, SNRPE, IRS2, CDK6, RB1, PAK4, CHAF1A, CHEK2, BCHE,
HIF1A, PTEN, SCNN1A, PSMD14, HGF, WRN, KDM3B, CHD5, OTX2, TSC2, SCML2, NSD1, CHD7, AKT1, MYB, VAV1, MAX, TBR1, NT5E, RBM15, BRD2, SMYD4, DOCK8, MT-CO2, EZH2,
CDKN2A, ERBB2, SMARCE1, MTFP1, TNF, MAP2K4, PTCH2, DDX3X, IFNG, FGFR1, DBH, EHMT1, RELA, S100A6, YAP1, CCNE1, IFNB1, ELP1, TNFSF10, CTNNB1, APC, PINK1, ARID1B, FOXO3, FGFR3,
MYC, PHOX2B, NSD2, ATRX, MPL, BIRC2, ARID2, SCG5, RAD50, ANK3, RASSF5, PIK3R1, HAND2, ABCB1, KMT2C, S100A10, BRD4, TUBB4A, GSTM1, AKT3, CD44, TP53, KRAS, CD55, KDM4C,
NNAT, TBX2, LMO1, LIN28B, GNAS, TERT, S100A4, ARID1A, STAT3, MEN1, IGF1R, BRD3, PTPN11, PRAME, ZFX, GATA3, RASSF1, KMT2D, NKAIN2, MET, KDM6A, CSNK2B, KIT, GLI2, PIK3CA,
HRAS, DICER1, SUFU, DIS3, KMT2A, BRAF, KDM5C, BARD1, RAC1, TH, ATOH1, SMARCA4, NODAL, CCND1, KBTBD4, MSH6, GSTT1, NTRK1, MMP9, PRMT5, TSC1, ALK, L3MBTL3, PRKAR1A, KIF1B,
IL18, CTDNEP1, KAT6A, STRADA, PECAM1
